Organism: Homo sapiens
Source: Harmonizome dataset CORUM Protein Complexes
Set type: protein complex
Association: protein-protein complex associations from curated complexes
Measurement: association by literature curation

Genes (12):
TAF1, TAF10, TAF11, TAF12, TAF13, TAF4, TAF4B, TAF5, TAF6, TAF7, TAF9, TBP

Gene set: TFIID complex, B-cell specific
A transcription factor TFIID complex that contains the TBP-associated factor TAF4B (also known as TAFII105 in human), a cell-type-specific variant of TAF4. (Gene Ontology, GO_0070556)
Link: http://mips.helmholtz-muenchen.de/genre/proj/corum/complexdetails.html?id=485
